Organism: Homo sapiens
Source: GTRD 20.06 (part 2 of 10)
Method: at least one ChIP-seq meta-cluster of the factor in the promoter, -1000 to +100 bp from the transcription start site

Bound genes, continued:
AL139021.1 AL139035.1 AL139081.1 AL139099.1 AL139099.2 AL139099.4 AL139118.1 AL139124.1 AL139246.4 AL139246.5 AL139254.1 AL139286.2 AL139287.1 AL139288.1 AL139350.1 AL139383.1 AL139384.2 AL139412.1 AL139420.2 AL139424.1 AL139807.1 AL157359.2 AL157392.3 AL157392.5 AL157394.1
AL157400.3 AL157400.4 AL157400.5 AL157413.1 AL157414.1 AL157709.1 AL157762.1 AL157813.1 AL157871.5 AL157888.1 AL157904.1 AL157937.1 AL157938.2 AL158069.1 AL158071.4 AL158147.1 AL158151.3 AL158151.4 AL158152.2 AL158163.1 AL158207.2 AL158211.2 AL158211.3 AL158817.1 AL158832.1
AL158835.2 AL158847.1 AL159972.1 AL160004.1 AL160006.1 AL160153.1 AL160262.1 AL160286.3 AL160291.1 AL160313.1 AL160313.2 AL160408.2 AL160408.4 AL160411.1 AL160413.1 AL161431.1 AL161638.2 AL161640.1 AL161668.1 AL161669.1 AL161669.3 AL161729.1 AL161729.2 AL161734.1 AL161756.1
AL161772.1 AL161782.1 AL161785.2 AL161785.3 AL161891.1 AL161896.1 AL161909.2 AL161937.1 AL161938.1 AL162171.1 AL162171.3 AL162231.2 AL162253.1 AL162258.2 AL162274.1 AL162274.2 AL162384.1 AL162386.2 AL162400.1 AL162412.1 AL162426.1 AL162591.2 AL162595.2 AL162713.1 AL162724.1
AL162726.1 AL162741.1 AL163953.1 AL352979.2 AL352984.1 AL353600.1 AL353622.2 AL353651.1 AL353651.2 AL353699.1 AL353708.1 AL353708.3 AL353732.1 AL353740.1 AL353743.2 AL353770.4 AL353771.1 AL353780.1 AL353801.3 AL353803.4 AL353803.5 AL354707.1 AL354726.1 AL354811.1 AL354813.1
AL354821.1 AL354824.1 AL354861.2 AL354861.3 AL354892.1 AL354919.1 AL354919.2 AL354936.1 AL354977.2 AL354984.2 AL355001.1 AL355001.2 AL355073.1 AL355075.3 AL355075.4 AL355076.2 AL355102.5 AL355112.1 AL355297.2 AL355297.3 AL355300.1 AL355303.1 AL355306.2 AL355310.1 AL355314.1
AL355314.2 AL355336.1 AL355472.2 AL355472.3 AL355483.1 AL355490.2 AL355581.1 AL355803.1 AL355974.1 AL355994.3 AL356017.1 AL356019.1 AL356108.1 AL356124.2 AL356130.2 AL356289.1 AL356309.1 AL356310.1 AL356364.1 AL356414.1 AL356441.1 AL356481.3 AL356488.2 AL356580.1 AL356740.1
AL356753.1 AL356859.1 AL356966.1 AL357033.1 AL357033.3 AL357054.4 AL357078.1 AL357127.1 AL357140.2 AL357314.1 AL357500.1 AL357518.1 AL357673.2 AL357793.2 AL358072.1 AL358332.1 AL358334.3 AL358394.1 AL358472.4 AL358473.1 AL358613.2 AL358790.1 AL358876.2 AL358933.1 AL359081.1
AL359182.1 AL359258.2 AL359317.1 AL359382.1 AL359397.1 AL359475.1 AL359502.1 AL359636.1 AL359649.1 AL359694.2 AL359697.1 AL359706.1 AL359710.1 AL359711.2 AL359745.1 AL359752.1 AL359764.1 AL359792.1 AL359878.1 AL359915.1 AL359979.1 AL360012.1 AL360013.2 AL360089.1 AL360091.1
AL360093.1 AL360169.1 AL360175.1 AL360181.4 AL360182.2 AL360219.1 AL360268.1 AL360268.2 AL360270.3 AL365181.1 AL365181.3 AL365181.4 AL365203.2 AL365205.3 AL365273.1 AL365295.1 AL365330.1 AL365356.1 AL365356.3 AL365356.4 AL365436.2 AL390037.1 AL390066.1 AL390254.1 AL390294.1
AL390760.1 AL390866.1 AL391069.1 AL391069.3 AL391095.1 AL391095.3 AL391097.2 AL391261.2 AL391262.1 AL391421.1 AL391497.1 AL391645.1 AL391704.1 AL391834.1 AL391834.2 AL391863.2 AL392023.2 AL392046.1 AL392086.1 AL392089.1 AL392172.1 AL442067.1 AL442071.1 AL442128.2 AL442638.1
AL445222.1 AL445223.1 AL445248.1 AL445307.1 AL445309.1 AL445471.2 AL445493.2 AL445493.3 AL445531.1 AL445645.1 AL445685.1 AL449266.1 AL449423.1 AL450322.1 AL450344.2 AL450344.3 AL450345.1 AL450468.2 AL450469.1 AL450992.1 AL451007.2 AL451042.1 AL451069.2 AL451074.5 AL451085.1
AL451137.2 AL512274.1 AL512288.1 AL512303.1 AL512306.3 AL512380.2 AL512488.1 AL512506.1 AL512598.1 AL512604.3 AL512625.2 AL512649.2 AL512652.1 AL512770.1 AL512791.1 AL513122.2 AL513164.1 AL513165.1 AL513211.1 AL513314.1 AL513314.2 AL513320.1 AL513324.1 AL513327.3 AL513348.1
AL513412.1 AL513523.3 AL513523.4 AL583722.1 AL583722.2 AL583722.3 AL583839.1 AL583852.1 AL589642.2 AL589684.1 AL589745.2 AL589765.1 AL589765.2 AL589765.6 AL589765.7 AL589843.1 AL589923.1 AL589935.1 AL589990.1 AL590068.1 AL590133.1 AL590408.1 AL590483.2 AL590490.1 AL590644.1
AL590666.1 AL590666.3 AL590705.1 AL590714.1 AL590787.1 AL590822.1 AL590867.1 AL591212.1 AL591222.1 AL591845.1 AL591848.4 AL592071.1 AL592146.1 AL592148.3 AL592164.1 AL592166.1 AL592182.1 AL592295.4 AL592430.2 AL592431.1 AL592431.2 AL592494.2 AL596094.1 AL596188.1 AL596244.1
AL596325.2 AL603756.1 AL603840.1 AL604028.1 AL606468.1 AL606519.1 AL627171.1 AL645465.1 AL645608.1 AL645608.2 AL645608.7 AL645608.8 AL645924.1 AL645939.4 AL645941.1 AL645941.3 AL646090.1 AL662797.1 AL662844.3 AL662844.4 AL662884.1 AL663074.1 AL669970.2 AL670729.2 AL683813.1
AL683887.1 AL691403.2 AL691420.1 AL691432.2 AL691482.3 AL691515.2 AL713851.2 AL731533.1 AL731555.1 AL731566.3 AL731575.1 AL731577.1 AL731577.2 AL732292.2 AL732314.6 AL732437.1 AL772337.2 AL807740.1 AL807752.2 AL807752.3 AL807757.2 AL807761.3 AL928654.2 AL928921.1 ALAD
ALAS1 ALB ALCAM ALDH16A1 ALDH18A1 ALDH1A1 ALDH1A2 ALDH1A3 ALDH1A3-AS1 ALDH1B1 ALDH1L1 ALDH1L1-AS2 ALDH1L2 ALDH2 ALDH3A1 ALDH3A2 ALDH3B1 ALDH3B2 ALDH4A1 ALDH5A1 ALDH6A1 ALDH7A1 ALDH7A1P1 ALDH9A1 ALDOA
ALDOC ALG1 ALG10 ALG10B ALG11 ALG12 ALG13 ALG14 ALG1L1P ALG1L2 ALG1L5P ALG1L9P ALG2 ALG3 ALG5 ALG6 ALG8 ALG9 ALK ALKAL1 ALKAL2 ALKBH1 ALKBH2 ALKBH3 ALKBH3-AS1
ALKBH4 ALKBH5 ALKBH6 ALKBH7 ALKBH8 ALLC ALMS1 ALMS1-IT1 ALOX12B ALOX12P2 ALOX15 ALOX15B ALOX5 ALOX5AP ALOXE3 ALPK1 ALPK2 ALPK2-AS1 ALPL ALPP ALS2 ALS2CL ALX4 ALYREF AMACR
AMANZI AMBRA1 AMD1 AMDHD1 AMDHD2 AMER1 AMER2 AMER3 AMFR AMH AMIGO1 AMIGO2 AMIGO3 AMMECR1 AMMECR1L AMN AMN1 AMN1-AS1 AMOT AMOTL1 AMOTL2 AMPD2 AMPD3 AMPH AMT
AMTN AMY2B AMZ1 AMZ2 AMZ2P1 AMZ2P2 ANAPC1 ANAPC10 ANAPC11 ANAPC13 ANAPC15 ANAPC16 ANAPC2 ANAPC4 ANAPC5 ANAPC7 ANG ANGEL1 ANGEL2 ANGPT1 ANGPTL1 ANGPTL2 ANGPTL3 ANGPTL4 ANGPTL6
ANK1 ANK2 ANK3 ANKAR ANKDD1A ANKDD1B ANKEF1 ANKFN1 ANKFY1 ANKH ANKHD1 ANKHD1-DT ANKHD1-EIF4EBP3 ANKIB1 ANKK1 ANKLE2 ANKMY1 ANKMY2 ANKRA2 ANKRD1 ANKRD10 ANKRD11 ANKRD11-AS2 ANKRD11-AS3 ANKRD11-DT
ANKRD12 ANKRD13A ANKRD13B ANKRD13C ANKRD13C-DT ANKRD13D ANKRD16 ANKRD17 ANKRD17-DT ANKRD18B ANKRD18FP ANKRD19P ANKRD2 ANKRD20A11P ANKRD20A5P ANKRD22 ANKRD23 ANKRD24 ANKRD26 ANKRD26P4 ANKRD27 ANKRD28 ANKRD29 ANKRD31 ANKRD33B
ANKRD33BP1 ANKRD34A ANKRD34B ANKRD34C-AS1 ANKRD35 ANKRD36 ANKRD36B ANKRD36BP2 ANKRD36C ANKRD37 ANKRD39 ANKRD40 ANKRD40CL ANKRD42 ANKRD42-DT ANKRD44 ANKRD46 ANKRD49 ANKRD50 ANKRD52 ANKRD53 ANKRD54 ANKRD55-AS1 ANKRD6 ANKRD63
ANKRD65 ANKRD7 ANKRD9 ANKS1A ANKS1B ANKS3 ANKS6 ANKUB1 ANKZF1 ANLN ANO1 ANO10 ANO2 ANO3 ANO4 ANO6 ANO7 ANO8 ANO9 ANP32A ANP32AP1 ANP32B ANP32E ANPEP ANTKMT
ANTXR1 ANTXR2 ANTXRL ANXA1 ANXA11 ANXA13 ANXA2 ANXA2R ANXA2R-AS1 ANXA3 ANXA4 ANXA5 ANXA6 ANXA7 ANXA8 ANXA8L1 ANXA9 AOAH AOAH-IT1 AOC1 AOC2 AOPEP AOX1 AOX2P AP000235.1
AP000254.2 AP000282.1 AP000345.2 AP000347.2 AP000350.5 AP000355.1 AP000365.1 AP000424.2 AP000432.1 AP000439.3 AP000477.1 AP000487.2 AP000547.3 AP000640.1 AP000688.3 AP000692.2 AP000753.1 AP000755.2 AP000757.2 AP000769.2 AP000777.2 AP000781.1 AP000785.1 AP000793.1 AP000808.1
AP000821.1 AP000842.1 AP000857.2 AP000864.1 AP000879.2 AP000892.1 AP000894.4 AP000911.1 AP000915.2 AP000936.1 AP000941.1 AP000944.1 AP000997.2 AP001020.1 AP001025.1 AP001043.1 AP001046.1 AP001062.1 AP001062.2 AP001062.3 AP001063.1 AP001099.1 AP001107.2 AP001107.3 AP001107.4
AP001107.5 AP001109.1 AP001157.1 AP001160.2 AP001160.3 AP001160.4 AP001172.1 AP001172.2 AP001178.1 AP001178.3 AP001180.4 AP001189.4 AP001189.5 AP001267.1 AP001267.2 AP001267.4 AP001269.4 AP001330.4 AP001363.2 AP001372.1 AP001412.1 AP001432.1 AP001437.1 AP001442.1 AP001453.1
AP001476.1 AP001476.2 AP001486.2 AP001527.1 AP001596.1 AP001599.1 AP001604.1 AP001619.1 AP001625.2 AP001626.1 AP001628.1 AP001970.1 AP002008.1 AP002358.1 AP002360.2 AP002433.1 AP002478.2 AP002770.1 AP002812.5 AP002815.1 AP002840.1 AP002892.2 AP002893.1 AP003031.1 AP003043.1
AP003049.2 AP003059.1 AP003059.2 AP003064.1 AP003064.2 AP003068.1 AP003068.3 AP003071.1 AP003071.4 AP003119.1 AP003119.3 AP003123.1 AP003174.1 AP003174.2 AP003306.1 AP003351.1 AP003354.2 AP003393.1 AP003396.3 AP003419.2 AP003419.3 AP003438.1 AP003465.2 AP003467.1 AP003469.3
AP003471.1 AP003472.2 AP003476.1 AP003555.1 AP003555.2 AP003680.1 AP003692.1 AP003774.1 AP004609.1 AP004609.3 AP005057.1 AP005120.1 AP005131.2 AP005131.4 AP005131.7 AP005137.2 AP005242.3 AP005264.1 AP005264.3 AP005271.1 AP005273.1 AP005329.3 AP005432.1 AP005432.2 AP005436.1
AP005436.2 AP005482.2 AP005899.1 AP006287.2 AP006547.1 AP006565.1 AP006621.1 AP006621.4 AP006623.1 AP007216.2 AP1AR AP1B1 AP1G1 AP1G2 AP1M1 AP1M2 AP1S1 AP1S2 AP1S3 AP2A1 AP2A2 AP2B1 AP2M1 AP2S1 AP3B1
AP3B2 AP3D1 AP3M1 AP3M2 AP3S1 AP3S2 AP4B1 AP4E1 AP4M1 AP4S1 AP5B1 AP5M1 AP5S1 AP5Z1 APAF1 APBA1 APBA2 APBA3 APBB1 APBB1IP APBB2 APBB3 APC APC2 APCDD1
APCDD1L APCDD1L-DT APEH APELA APEX1 APEX2 APH1A APH1B API5 APIP APLF APLN APLP1 APLP2 APMAP APOA1 APOA5 APOBEC3A APOBEC3B APOBEC3C APOBEC3D APOBEC3F APOBEC3G APOBEC3H APOBEC4
APOBR APOC3 APOD APOE APOF APOH APOL1 APOL2 APOL3 APOL6 APOLD1 APOLTP APOM APOO APOOL APP APP-DT APPBP2 APPL1 APPL2 APRG1 APRT APTR APTX AQP1
AQP11 AQP3 AQP4 AQP4-AS1 AQP5 AQP5-AS1 AQP6 AQP7 AQP8 AQR AR ARAF ARAP1 ARAP1-AS2 ARAP2 ARAP2-AS1 ARAP3 ARB2A ARC ARCN1 AREG AREL1 ARF1 ARF3 ARF4
ARF5 ARF6 ARFGAP1 ARFGAP2 ARFGAP3 ARFGEF1 ARFGEF1-DT ARFGEF2 ARFGEF3 ARFIP1 ARFIP2 ARFRP1 ARG1 ARG2 ARGLU1 ARHGAP1 ARHGAP10 ARHGAP11A ARHGAP11B-DT ARHGAP12 ARHGAP15 ARHGAP17 ARHGAP18 ARHGAP19 ARHGAP19-SLIT1
ARHGAP20 ARHGAP21 ARHGAP22 ARHGAP23 ARHGAP24 ARHGAP25 ARHGAP26 ARHGAP26-AS1 ARHGAP27 ARHGAP27P1-BPTFP1-KPNA2P3 ARHGAP28 ARHGAP29 ARHGAP29-AS1 ARHGAP30 ARHGAP31 ARHGAP31-AS1 ARHGAP32 ARHGAP33 ARHGAP35 ARHGAP4 ARHGAP40 ARHGAP42 ARHGAP42-AS1 ARHGAP44 ARHGAP45
ARHGAP5 ARHGAP6 ARHGAP8 ARHGAP9 ARHGDIA ARHGDIB ARHGEF1 ARHGEF10 ARHGEF10L ARHGEF11 ARHGEF12 ARHGEF16 ARHGEF17 ARHGEF17-AS1 ARHGEF18 ARHGEF19 ARHGEF2 ARHGEF2-AS1 ARHGEF2-AS2 ARHGEF25 ARHGEF26 ARHGEF26-AS1 ARHGEF28 ARHGEF3 ARHGEF3-AS1
ARHGEF37 ARHGEF38 ARHGEF38-IT1 ARHGEF39 ARHGEF4 ARHGEF4-AS1 ARHGEF40 ARHGEF6 ARHGEF7 ARHGEF7-AS2 ARHGEF9 ARID1A ARID1B ARID2 ARID3A ARID3B ARID4A ARID4B ARID5A ARID5B ARIH1 ARIH2 ARIH2OS ARK2C ARK2N
ARL1 ARL10 ARL11 ARL13B ARL14 ARL14EP ARL14EPL ARL14EPP1 ARL15 ARL16 ARL2 ARL2-SNX15 ARL2BP ARL3 ARL4A ARL4C ARL4D ARL5A ARL5AP3 ARL5B ARL5C ARL6 ARL6IP1 ARL6IP4 ARL6IP5
ARL6IP6 ARL8A ARL8B ARL8BP1 ARLNC1 ARMC1 ARMC10 ARMC12 ARMC2 ARMC3 ARMC5 ARMC6 ARMC7 ARMC8 ARMC8P1 ARMC9 ARMCX2 ARMCX3 ARMCX4 ARMCX5 ARMCX5-GPRASP2 ARMH1 ARMH2 ARMH3 ARMH4
ARNT ARNT2 ARNT2-DT ARPC1A ARPC1B ARPC2 ARPC3 ARPC4 ARPC4-TTLL3 ARPC5 ARPC5L ARPIN ARPIN-AP3S2 ARPP19 ARPP21 ARPP21-AS1 ARRB1 ARRB2 ARRDC1 ARRDC1-AS1 ARRDC2 ARRDC3 ARRDC3-AS1 ARRDC4 ARSA
ARSB ARSD ARSF ARSG ARSI ARSJ ARSK ARSL ART1 ART3 ART5 ARTN ARV1 ARVCF ASAH1 ASAH2B ASAP1 ASAP1-IT2 ASAP2 ASAP3 ASB1 ASB10 ASB13 ASB14 ASB15
ASB15-AS1 ASB16 ASB16-AS1 ASB18 ASB2 ASB4 ASB5 ASB6 ASB7 ASB8 ASB9 ASCC1 ASCC2 ASCC3 ASCL4 ASF1A ASF1B ASGR1 ASGR2 ASH1L ASH1L-AS1 ASH2L ASH2LP3 ASIC1 ASIC2
ASIC3 ASL ASMER1 ASNS ASNSD1 ASNSP1 ASPA ASPG ASPH ASPHD1 ASPHD2 ASPM ASPN ASPNAT ASPSCR1 ASRGL1 ASS1 ASS1P12 ASS1P7 ASTE1 ASTILCS ASTL ASTN1 ASTN2 ASXL1
ASXL2 ASZ1 ATAD1 ATAD2 ATAD2B ATAD3A ATAD3B ATAD3C ATAD5 ATAT1 ATE1 ATF1 ATF2 ATF3 ATF4 ATF5 ATF6 ATF6-DT ATF6B ATF7 ATF7-NPFF ATF7IP ATF7IP2 ATG10 ATG101
ATG12 ATG13 ATG14 ATG16L1 ATG16L2 ATG2A ATG2B ATG3 ATG4A ATG4B ATG4C ATG4D ATG5 ATG7 ATG9A ATG9B ATIC ATL1 ATL2 ATL3 ATM ATMIN ATN1 ATOH1 ATOH8
ATOSA ATOSB ATOSBP1 ATOX1 ATP10A ATP10B ATP10D ATP11A ATP11B ATP11C ATP13A1 ATP13A2 ATP13A3 ATP13A4 ATP13A5 ATP1A1 ATP1A1-AS1 ATP1A2 ATP1A3 ATP1A4 ATP1B1 ATP1B2 ATP1B3 ATP23 ATP2A1
ATP2A1-AS1 ATP2A2 ATP2A3 ATP2B1 ATP2B1-AS1 ATP2B2 ATP2B2-IT1 ATP2B4 ATP2C1 ATP2C2 ATP2C2-AS1 ATP5F1A ATP5F1B ATP5F1C ATP5F1D ATP5F1E ATP5IF1 ATP5MC1 ATP5MC2 ATP5MC3 ATP5ME ATP5MF ATP5MF-PTCD1 ATP5MG ATP5MGP3
ATP5MJ ATP5MK ATP5PB ATP5PBP1 ATP5PD ATP5PF ATP5PO ATP6AP1 ATP6AP1-DT ATP6AP2 ATP6V0A1 ATP6V0A2 ATP6V0A4 ATP6V0B ATP6V0C ATP6V0CP3 ATP6V0D1 ATP6V0D1-DT ATP6V0D2 ATP6V0E1 ATP6V0E1P1 ATP6V0E2 ATP6V0E2-AS1 ATP6V1A ATP6V1B1
ATP6V1B2 ATP6V1C1 ATP6V1C2 ATP6V1D ATP6V1E1 ATP6V1E2 ATP6V1F ATP6V1FP1 ATP6V1FP2 ATP6V1G1 ATP6V1G2 ATP6V1G2-DDX39B ATP6V1H ATP7A ATP7B ATP8A1 ATP8A2 ATP8A2P2 ATP8B1 ATP8B1-AS1 ATP8B2 ATP8B3 ATP8B4 ATP9A ATP9B
ATPAF1 ATPAF2 ATPSCKMT ATR ATRAID ATRN ATRNL1 ATRX ATXN1 ATXN10 ATXN1L ATXN2 ATXN2-AS ATXN2L ATXN3 ATXN7 ATXN7L1 ATXN7L2 ATXN7L3 ATXN7L3-AS1 ATXN7L3B AUH AUNIP AUP1 AURKA
AURKAIP1 AURKB AURKBP1 AUTS2 AVEN AVIL AVL9 AVPI1 AVPR2 AWAT2 AXDND1 AXIN1 AXIN2 AXL AZGP1P1 AZI2 AZIN1 AZIN2 AZU1P1 B2M B3GALNT1 B3GALNT2 B3GALT2 B3GALT4 B3GALT6
B3GALT9 B3GAT1 B3GAT3 B3GLCT B3GNT2 B3GNT3 B3GNT4 B3GNT5 B3GNT7 B3GNT8 B3GNT9 B4GALNT1 B4GALNT2 B4GALNT3 B4GALNT4 B4GALT1 B4GALT1-AS1 B4GALT2 B4GALT3 B4GALT4 B4GALT5 B4GALT6 B4GALT7 B4GAT1 B4GAT1-DT
B9D1 B9D2 BAALC BABAM1 BABAM2 BACC1 BACE1 BACE1-AS BACE2 BACH1-IT1 BACH1-IT3 BACH2 BAD BAG1 BAG2 BAG3 BAG4 BAG5 BAG6 BAHCC1 BAHD1 BAIAP2 BAIAP2-DT BAIAP2L1 BAIAP2L2
BAIAP3 BAK1 BAMBI BANCR BANF1 BANK1 BANP BAP1 BARD1 BARHL1 BARX2 BASP1 BASP1-AS1 BATF BATF2 BATF3 BAX BAZ1A BAZ1A-AS1 BAZ1B BAZ2A BAZ2B BAZ2B-AS1 BBC3 BBIP1
BBIP1P1 BBLN BBOF1 BBOX1 BBOX1-AS1 BBS1 BBS10 BBS12 BBS2 BBS4 BBS5 BBS7 BBS7-DT BBS9 BBX BCAM BCAN BCAN-AS2 BCAP29 BCAP31 BCAR1 BCAR3 BCAS1 BCAS2 BCAS3
BCAS4 BCAT1 BCAT2 BCCIP BCDIN3D BCDIN3D-AS1 BCKDHA BCKDHB BCKDK BCL10 BCL11A BCL11B BCL2 BCL2A1 BCL2L1 BCL2L1-AS1 BCL2L11 BCL2L12 BCL2L13 BCL2L14 BCL2L2 BCL2L2-PABPN1 BCL3 BCL6 BCL6B
BCL7A BCL7B BCL7C BCL9 BCL9L BCLAF1 BCLAF1P2 BCLAF3 BCO1 BCO2 BCOR BCORL1 BCR BCRP2 BCRP3 BCRP4 BCRP8 BCS1L BCYRN1 BDH1 BDH2 BDKRB1 BDKRB2 BDNF BDNF-AS
BDP1 BEAN1 BEAN1-AS1 BECN1 BEGAIN BEND3 BEND3P2 BEND5 BEND6 BEND7 BEST1 BEST2 BEST3 BET1 BET1L BEX1 BEX3 BEX4 BFAR BFSP1 BFSP2 BFSP2-AS1 BGLAP BGN BHLHA15
BHLHE22 BHLHE22-AS1 BHLHE40 BHLHE40-AS1 BHLHE41 BHMT2 BICC1 BICD1 BICD1-AS1 BICD2 BICDL1 BICDL2 BICRA BICRA-AS2 BICRAL BID BIK BIN1 BIN2 BIN3 BIRC2 BIRC3 BIRC5 BIRC6 BIRC7
BISPR BIVM BKGD BLACAT1 BLACE BLCAP BLID BLK BLM BLMH BLNK BLOC1S1 BLOC1S2 BLOC1S3 BLOC1S4 BLOC1S5 BLOC1S5-TXNDC5 BLOC1S6 BLTP1 BLTP2 BLTP3A BLTP3B BLTP3B-DT BLVRA BLVRB
BLZF1 BMAL1 BMAL2 BMERB1 BMF BMI1 BMI1P1 BMP1 BMP2 BMP2K BMP2K-DT BMP4 BMP5 BMP6 BMP7 BMP8A BMP8B BMPER BMPR1A BMPR1AP1 BMPR1B BMPR2 BMS1 BMS1P1 BMS1P4
BMS1P4-AGAP5 BNC1 BNC2 BNC2-AS1 BNIP1 BNIP2 BNIP3 BNIP3L BNIP3P11 BNIP3P22 BNIP3P37 BNIP3P39 BNIP3P40 BNIP3P47 BNIP3P8 BNIPL BOC BOD1 BOD1L1 BOK BOLA1 BOLA3 BOLA3-DT BOLA3P4 BOP1
BORA BORCS5 BORCS7 BORCS8 BPGM BPHL BPI BPIFA4P BPIFB1 BPIFB2 BPIFB4 BPIFB5P BPNT1 BPNT2 BPTF BRAF BRAP BRAT1 BRCA1 BRCA2 BRCC3 BRD1 BRD10 BRD2 BRD3
BRD3OS BRD4 BRD7 BRD8 BRD9 BRD9P1 BRDT BRF1 BRF2 BRI3 BRI3BP BRI3P2 BRICD5 BRINP2 BRINP3 BRINP3-DT BRIP1 BRIX1 BRIX1P1 BRK1 BRME1 BRMS1 BRMS1L BROX BRPF1
BRPF3 BRS3 BRSK1 BRSK2 BRWD1 BRWD3 BSCL2 BSDC1 BSG BSN BSN-DT BSPRY BST1 BST2 BSX BTAF1 BTBD1 BTBD10 BTBD16 BTBD18 BTBD19 BTBD2 BTBD3 BTBD3-AS1 BTBD6
BTBD7 BTBD8 BTBD9 BTC BTD BTF3 BTF3L4 BTF3P6 BTG1 BTG2 BTG2-DT BTG3 BTG3-AS1 BTG4 BTK BTLA BTN2A1 BTN2A2 BTN2A3P BTN3A1 BTN3A2 BTN3A3 BTNL12P BTNL8 BTNL9
BTRC BUB1 BUB1B BUB3 BUD13 BUD13-DT BUD23 BUD31 BX088723.1 BX255925.1 BX284668.6 BX322234.2 BX323046.1 BX324167.2 BX539320.1 BX546450.1 BX649601.1 BYSL BZW1 BZW1-AS1 BZW2 C10orf105 C10orf143 C10orf53 C10orf55
C10orf67 C10orf67-AS1 C10orf71 C10orf88 C10orf88B C10orf90 C10orf95 C10orf95-AS1 C11orf24 C11orf52 C11orf58 C11orf65 C11orf68 C11orf71 C11orf86 C11orf91 C11orf96 C11orf98 C11orf98P1 C12orf42 C12orf42-AS1 C12orf43 C12orf56 C12orf57 C12orf60
C12orf74 C12orf75 C12orf75-AS1 C12orf76 C13orf46 C14orf119 C14orf132 C14orf180 C14orf39 C14orf93 C15orf40 C15orf61 C15orf62 C16orf46 C16orf46-AS1 C16orf54 C16orf86 C16orf95 C16orf95-DT C17orf100 C17orf107 C17orf113 C17orf114 C17orf58 C17orf67
C17orf75 C17orf78 C18orf32 C18orf54 C19orf12 C19orf25 C19orf33 C19orf38 C19orf44 C19orf47 C19orf48P C19orf53 C19orf73 C19orf81 C1D C1GALT1 C1GALT1C1 C1GALT1C1L C1orf105 C1orf116 C1orf122 C1orf141 C1orf159 C1orf162 C1orf167
C1orf174 C1orf198 C1orf21 C1orf21-DT C1orf210 C1orf216 C1orf220 C1orf226 C1orf35 C1orf50 C1orf52 C1orf53 C1orf56 C1orf74 C1QA C1QB C1QBP C1QL1 C1QL4 C1QTNF1 C1QTNF1-AS1 C1QTNF12 C1QTNF2 C1QTNF3 C1QTNF4
C1QTNF5 C1QTNF6 C1QTNF7 C1QTNF7-AS1 C1QTNF9 C1QTNF9B C1R C1RL C1RL-AS1 C1S C2 C20orf141 C20orf144 C20orf203 C20orf204 C20orf96 C21orf58 C21orf91 C21orf91-OT1 C22orf23 C22orf39 C22orf46P C2CD2 C2CD2L C2CD3
C2CD4B C2CD4D C2CD5 C2orf15 C2orf42 C2orf68 C2orf69 C2orf69P1 C2orf69P4 C2orf72 C2orf76 C2orf92 C3 C3AR1 C3orf18 C3orf36 C3orf38 C3orf49 C3orf52 C3orf62 C3orf70 C3orf80 C3orf86P C4BPB C4orf17
C4orf33 C4orf36 C4orf46 C4orf51 C4orf54 C5 C5AR1 C5AR2 C5orf15 C5orf22 C5orf24 C5orf34 C5orf46 C5orf47 C5orf52 C5orf58 C5orf63 C6 C6orf120 C6orf132 C6orf136 C6orf141 C6orf47 C6orf52 C6orf58
C6orf62 C6orf89 C7 C7orf25 C7orf57 C7orf78 C8G C8orf33 C8orf34 C8orf44 C8orf48 C8orf58 C8orf74 C8orf76 C8orf82 C8orf88 C9 C9orf152 C9orf153 C9orf163 C9orf40 C9orf43 C9orf50 C9orf72 C9orf78
C9orf85 CA1 CA11 CA12 CA13 CA14 CA2 CA3 CA4 CA5B CA5BP1 CA7 CA8 CA9 CAAP1 CAB39 CAB39L CABCOCO1 CABIN1 CABLES1 CABLES2 CABP1 CABYR CACFD1 CACHD1
CACNA1A CACNA1D CACNA1E CACNA1G CACNA1G-AS1 CACNA1H CACNA2D1 CACNA2D2 CACNA2D3 CACNA2D3-AS1 CACNA2D4 CACNB1 CACNB2 CACNB3 CACNB4 CACNG2 CACNG4 CACNG6 CACNG8 CACTIN CACTIN-AS1 CACUL1 CACYBP CAD CADM1
CADM2 CADM3 CADM4 CADPS CADPS2 CAGE1 CALB1 CALB2 CALCB CALCOCO1 CALCOCO2 CALCRL CALD1 CALHM2 CALHM3 CALHM4 CALHM5 CALHM6 CALM1 CALM2 CALM3 CALML4 CALML5 CALML6 CALR
CALR3 CALU CALY CAMK1 CAMK1D CAMK1G CAMK2A CAMK2B CAMK2D CAMK2G CAMK2N1 CAMK2N2 CAMK4 CAMKK1 CAMKK2 CAMKMT CAMKV CAMLG CAMP CAMSAP1 CAMSAP2 CAMSAP3 CAMTA1 CAMTA2 CAND1
CAND2 CANT1 CANX CAP1 CAP1P1 CAP1P2 CAP2 CAPG CAPN1 CAPN1-AS1 CAPN10 CAPN10-DT CAPN11 CAPN12 CAPN13 CAPN14 CAPN15 CAPN2 CAPN3 CAPN5 CAPN7 CAPN8 CAPN9 CAPNS1 CAPRIN1
CAPRIN2 CAPS CAPS2 CAPSL CAPZA1 CAPZA2 CAPZB CARD10 CARD14 CARD16 CARD19 CARD6 CARD8 CARD8-AS1 CARD9 CARF CARHSP1 CARHSP1-DT CARM1 CARMIL1 CARMIL2 CARMIL3 CARNMT1 CARNS1 CARS1
CARS2 CASC11 CASC18 CASC2 CASC20 CASC23 CASC3 CASC9 CASD1 CASK CASKIN1 CASKIN2 CASP1 CASP10 CASP2 CASP3 CASP4 CASP4LP CASP5 CASP6 CASP7 CASP8 CASP8AP2 CASP9 CASQ1
CASQ2 CASS4 CAST CASTOR1 CASTOR2 CASTOR3P CASZ1 CAT CATIP CATIP-AS1 CATIP-AS2 CATSPER1 CATSPER2P1 CATSPER3 CATSPERB CATSPERD CATSPERE CATSPERG CATSPERQ CAV1 CAV2 CAV2-DT CAVIN1 CAVIN2 CAVIN3
CAVIN4 CBARP CBFA2T2 CBFA2T3 CBFB CBL CBLB CBLL1 CBLL1-AS1 CBLN2 CBLN3 CBR1 CBR3 CBR3-AS1 CBR4 CBX1 CBX2 CBX3 CBX3P2 CBX4 CBX5 CBX6 CBX7 CBX8 CBY1
CBY3 CC2D1A CC2D1B CC2D2A CC2D2B CCAR1 CCAR2 CCBE1 CCDC102A CCDC102B CCDC106 CCDC107 CCDC110 CCDC112 CCDC116 CCDC117 CCDC12 CCDC120 CCDC121 CCDC122 CCDC124 CCDC125 CCDC126 CCDC127 CCDC13
CCDC134 CCDC136 CCDC137 CCDC138 CCDC14 CCDC141 CCDC142 CCDC144CP CCDC146 CCDC146-AS1 CCDC148 CCDC149 CCDC15 CCDC150 CCDC150P1 CCDC157 CCDC158 CCDC159 CCDC162P CCDC163 CCDC167 CCDC169 CCDC169-SOHLH2 CCDC17 CCDC170
CCDC171 CCDC174 CCDC175 CCDC178 CCDC179 CCDC18 CCDC180 CCDC181 CCDC183 CCDC183-AS1 CCDC184 CCDC186 CCDC187 CCDC190 CCDC191 CCDC192 CCDC196 CCDC198 CCDC22 CCDC24 CCDC25 CCDC28A CCDC28A-AS1 CCDC28B CCDC3
CCDC30 CCDC32 CCDC33 CCDC34 CCDC38 CCDC39-AS1 CCDC40 CCDC42 CCDC43 CCDC47 CCDC50 CCDC51 CCDC54 CCDC57 CCDC59 CCDC6 CCDC61 CCDC62 CCDC66 CCDC68 CCDC69 CCDC7 CCDC71 CCDC71L CCDC74A
CCDC74B CCDC74BP1 CCDC77 CCDC78 CCDC8 CCDC80 CCDC82 CCDC83 CCDC85A CCDC85B CCDC85C CCDC86 CCDC86P2 CCDC87 CCDC88A CCDC88B CCDC88C CCDC88C-DT CCDC89 CCDC9 CCDC90B CCDC91 CCDC92 CCDC92B CCDC93
CCDC97 CCDC9B CCHCR1 CCKAR CCKBR CCL11 CCL14 CCL16 CCL17 CCL18 CCL2 CCL20 CCL22 CCL26 CCL27 CCL28 CCL3 CCL3L3 CCL4 CCL4L2 CCL5 CCL5-AS1 CCL7 CCM2 CCM2L
CCN1 CCN2 CCN3 CCN4 CCN5 CCN6 CCNA1 CCNA2 CCNB1 CCNB1IP1 CCNB2 CCNB3 CCNB3P1 CCNC CCND1 CCND2 CCND2-AS1 CCND3 CCNDBP1 CCNE1 CCNE2 CCNF CCNG1 CCNG2 CCNH
CCNI CCNI2 CCNJ CCNJL CCNK CCNL1 CCNL2 CCNO CCNO-DT CCNP CCNQ CCNT1 CCNT2 CCNY CCNYL1 CCNYL2 CCNYL7 CCP110 CCPG1 CCR1 CCR10 CCR2 CCR3 CCR5 CCR5AS
CCR6 CCR7 CCRL2 CCS CCSAP CCSER1 CCSER2 CCT2 CCT3 CCT4 CCT5 CCT6A CCT6B CCT6P1 CCT6P3 CCT7 CCT7P2 CCT8 CCT8L1P CCZ1 CCZ1B CCZ1P1 CD101 CD101-AS1 CD109
CD109-AS1 CD14 CD151 CD160 CD163L1 CD164 CD180 CD19 CD1C CD1D CD200 CD200R1 CD22 CD226 CD24 CD247 CD248 CD27 CD27-AS1 CD274 CD276 CD28 CD2AP CD2BP2 CD300LD-AS1
CD300LG CD302 CD320 CD34 CD36 CD37 CD38 CD3D CD3E CD3G CD4 CD40 CD44 CD44-DT CD46 CD46P1 CD47 CD48 CD5 CD53 CD55 CD58 CD59 CD6 CD63
CD63-AS1 CD68 CD69 CD70 CD72 CD74 CD79A CD79B CD81 CD81-AS1 CD82 CD83 CD83P1 CD86 CD8A CD9 CD93 CD96 CD99 CD99L2 CD99P1 CDA CDADC1 CDAN1 CDC123
CDC14A CDC14B CDC16 CDC20 CDC20-DT CDC20B CDC20P1 CDC23 CDC25A CDC25B CDC25C CDC26 CDC27 CDC34 CDC37 CDC37L1 CDC37L1-DT CDC40 CDC42 CDC42BPA CDC42BPB CDC42BPG CDC42EP1 CDC42EP2 CDC42EP3
CDC42EP4 CDC42EP5 CDC42P1 CDC42SE1 CDC42SE2 CDC45 CDC50A CDC5L CDC6 CDC7 CDC73 CDCA2 CDCA3 CDCA3P1 CDCA4 CDCA5 CDCA7 CDCA7L CDCA7P1 CDCA8 CDCP1 CDCP2 CDH1 CDH10 CDH11
CDH12 CDH13 CDH13-AS2 CDH16 CDH18 CDH2 CDH2-AS1 CDH20 CDH22 CDH23 CDH23-AS1 CDH24 CDH26 CDH3 CDH4 CDH4-AS1 CDH5 CDH6 CDH7 CDH8 CDH8-AS1 CDHR2 CDHR3 CDHR4 CDIN1
CDIP1 CDIPT CDIPTOSP CDK1 CDK10 CDK11A CDK11B CDK12 CDK13 CDK14 CDK15 CDK16 CDK17 CDK18 CDK19 CDK2 CDK20 CDK2AP1 CDK2AP2 CDK3 CDK4 CDK4P1 CDK5 CDK5P1 CDK5R1
CDK5R2 CDK5RAP1 CDK5RAP2 CDK5RAP3 CDK6 CDK6-AS1 CDK7 CDK8 CDK9 CDKAL1 CDKL1 CDKL2 CDKL3 CDKL4 CDKL5 CDKN1A CDKN1B CDKN1C CDKN2A CDKN2AIP CDKN2B CDKN2B-AS1 CDKN2C CDKN2D CDKN3
CDNF CDO1 CDON CDPF1 CDR2 CDR2-DT CDR2L CDRT15P3 CDRT4 CDRT8 CDS1 CDS2 CDT1 CDV3 CDYL CDYL-AS1 CDYL2 CEACAM1 CEACAM16-AS1 CEACAM19 CEACAM21 CEACAM6 CEACAM7 CEACAMP7 CEBPA
CEBPA-DT CEBPB CEBPB-AS1 CEBPD CEBPE CEBPG CEBPZ CEBPZOS CECR2 CECR3 CEL CELF1 CELF2 CELF2-AS2 CELF3 CELF4 CELF5 CELF6 CELSR1 CELSR2 CELSR3 CEMIP CEMIP2 CEMP1 CENATAC
CEND1 CENPA CENPB CENPBD1P CENPC CENPE CENPF CENPH CENPI CENPK CENPL CENPM CENPN CENPO CENPP CENPQ CENPS CENPS-CORT CENPT CENPU CENPV CENPW CENPX CEP104 CEP112
CEP120 CEP126 CEP128 CEP131 CEP135 CEP15 CEP152 CEP162 CEP164 CEP164P1 CEP170 CEP170B CEP19 CEP192 CEP192P1 CEP20 CEP250 CEP290 CEP295 CEP350 CEP41 CEP43 CEP44 CEP55 CEP57
CEP57L1 CEP63 CEP68 CEP70 CEP72 CEP76 CEP78 CEP83 CEP83-DT CEP85 CEP85L CEP89 CEP95 CEP97 CEPT1 CERCAM CERK CERKL CEROX1 CERS2 CERS4 CERS5 CERS6 CERS6-AS1 CERT1
CES2 CES3 CES4A CETN2 CETN3 CETN3-AS1 CETP CFAP100 CFAP107 CFAP119 CFAP126 CFAP141 CFAP144 CFAP144P1 CFAP157 CFAP161 CFAP184 CFAP184-OT1 CFAP20 CFAP206 CFAP20DC CFAP210 CFAP221 CFAP251 CFAP263
CFAP276 CFAP298 CFAP298-TCP10L CFAP299 CFAP300 CFAP36 CFAP410 CFAP418 CFAP418-AS1 CFAP43 CFAP44 CFAP45 CFAP46 CFAP52 CFAP53 CFAP53P1 CFAP54 CFAP57 CFAP58 CFAP58-DT CFAP61 CFAP65 CFAP65-AS1 CFAP68 CFAP69
CFAP70 CFAP73 CFAP74 CFAP77 CFAP90 CFAP91 CFAP92 CFAP96 CFAP97 CFAP97D2 CFAP99 CFB CFD CFDP1 CFH CFHR4 CFI CFL1 CFL1P1 CFL2 CFLAR CFLAR-AS1 CFTR CGA CGAS
CGB2 CGB7 CGGBP1 CGN CGNL1 CGRRF1 CH25H CHAC1 CHAC2 CHADL CHAF1A CHAF1B CHAMP1 CHCHD1 CHCHD10 CHCHD2 CHCHD2P1 CHCHD3 CHCHD4 CHCHD5 CHCHD6 CHCHD7 CHCT1 CHD1 CHD1L
CHD2 CHD3 CHD4 CHD5 CHD6 CHD7 CHD8 CHD9 CHD9NB CHDH CHEK1 CHEK2 CHEK2P2 CHERP CHFR CHGA CHGB CHI3L1 CHI3L2 CHIA CHIC1 CHIC2 CHID1 CHILL1 CHIT1
CHKA CHKB CHKB-CPT1B CHKB-DT CHL1 CHLSN CHM CHML CHMP1A CHMP1B CHMP2A CHMP2B CHMP3 CHMP4A CHMP4B CHMP4C CHMP5 CHMP6 CHMP7 CHN1 CHN2 CHODL CHORDC1 CHP1 CHPF
CHPF2 CHPT1 CHRAC1 CHRD CHRDL2 CHRM1 CHRM1-AS1 CHRM2 CHRM3 CHRM3-AS2 CHRM5 CHRNA1 CHRNA2 CHRNA4 CHRNA5 CHRNA7 CHRNA9 CHRNB1 CHRNB4 CHRNE CHROMR CHST1 CHST10 CHST11 CHST12
CHST14 CHST15 CHST2 CHST3 CHST4 CHST6 CHST7 CHST8 CHSY1 CHSY3 CHTF18 CHTF8 CHTOP CHUK CHURC1 CHURC1-FNTB CIAO1 CIAO2A CIAO2B CIAO3 CIAPIN1 CIART CIB1 CIB2 CIB4
CIBAR1 CIBAR1-DT CIC CIDEB CIDEC CIDECP1 CIITA CILK1 CILP CILP2 CIMAP1B CIMAP1C CIMAP1D CIMAP3 CIMIP2C CIMIP5 CIMIP6 CINP CIP2A CIPC CIR1P3 CIRBP CIRBP-AS1 CIROP CIROZ
CIRSR CISD1 CISD2 CISD3 CISH CISTR CIT CITED1 CITED2 CITED4 CIZ1 CKAP2 CKAP2-DT CKAP2L CKAP4 CKAP5 CKB CKLF CKLF-CMTM1 CKMT2 CKMT2-AS1 CKS1B CKS2 CLASP1 CLASP2
CLASRP CLBA1 CLCA2 CLCA4 CLCC1 CLCF1 CLCN1 CLCN2 CLCN3 CLCN4 CLCN5 CLCN6 CLCN7 CLCNKA CLCNKB CLDN1 CLDN10 CLDN11 CLDN12 CLDN14 CLDN14-AS1 CLDN16 CLDN2 CLDN22 CLDN23
CLDN24 CLDN3 CLDN4 CLDN6 CLDN7 CLDN8 CLDN9 CLDND1 CLDND1-AS1 CLDND2 CLEC11A CLEC12A CLEC14A CLEC16A CLEC1B CLEC2B CLEC2D CLEC3A CLEC3B CLEC4A CLEC4C CLEC4D CLEC4E CLEC4G CLEC4M
CLEC4OP CLEC7A CLEC9A CLECL1P CLGN CLHC1 CLIC1 CLIC2 CLIC3 CLIC4 CLIC5 CLINT1 CLIP1 CLIP2 CLIP3 CLIP4 CLK1 CLK2 CLK3 CLK4 CLLU1 CLLU1-AS1 CLMAT3 CLMB CLMN
CLMP CLN3 CLN5 CLN6 CLN8 CLN8-AS1 CLNK CLNS1A CLOCK CLP1 CLPB CLPP CLPSL2 CLPTM1 CLPTM1L CLPX CLRN1 CLSPN CLSTN1 CLSTN3 CLTA CLTB CLTC CLTCL1 CLU
CLUH CLUHP3 CLUL1 CLVS1 CLVS2 CLYBL CMAHP CMAS CMBL CMC1 CMC2 CMC4 CMIP CMKLR1 CMKLR2 CMPK1 CMTM3 CMTM4 CMTM6 CMTM7 CMTM8 CMTR1 CMTR2 CMYA5 CNBD1
CNBD2 CNBP CNDP1 CNDP2 CNEP1R1 CNGA1 CNGA3 CNGA4 CNGB1 CNIH1 CNIH2 CNIH3 CNIH3-AS2 CNIH4 CNKSR1 CNKSR3 CNMD CNN1 CNN2 CNN3 CNNM1 CNNM2 CNNM3 CNNM4 CNOT1
CNOT10 CNOT11 CNOT12 CNOT2 CNOT3 CNOT4 CNOT6 CNOT6L CNOT7 CNOT8 CNOT9 CNP CNPPD1 CNPY1 CNPY2 CNPY3 CNPY4 CNR1 CNR2 CNRIP1 CNST CNTD1 CNTFR-AS1 CNTLN CNTN1
CNTN2 CNTN4 CNTN5 CNTNAP1 CNTNAP2 CNTNAP3 CNTNAP4 CNTNAP5 CNTNAP5-DT CNTRL CNTROB COA1 COA3 COA4 COA5 COA6 COA6-AS1 COA7 COA8 COASY COBL COBLL1 COCH COG1 COG2
COG3 COG4 COG5 COG6 COG7 COG8 COIL COL11A1 COL11A2 COL12A1 COL13A1 COL14A1 COL15A1 COL16A1 COL17A1 COL18A1 COL18A1-AS2 COL19A1 COL1A1 COL1A2 COL20A1 COL21A1 COL22A1 COL23A1 COL24A1
COL26A1 COL27A1 COL28A1 COL2A1 COL3A1 COL4A1 COL4A2 COL4A2-AS1 COL4A3 COL4A4 COL4A5 COL4A6 COL5A1 COL5A2 COL5A3 COL6A1 COL6A2 COL6A3 COL6A4P1 COL7A1 COL8A1 COL8A2 COL9A1 COL9A2 COL9A3
COLCA1 COLEC10 COLEC11 COLEC12 COLGALT1 COLGALT2 COMMD1 COMMD10 COMMD2 COMMD3 COMMD3-BMI1 COMMD4 COMMD5 COMMD6 COMMD7 COMMD8 COMMD9 COMT COMTD1 COP1 COPA COPB1 COPB2 COPB2-DT COPE
COPG1 COPG2 COPRS COPS2 COPS3 COPS4 COPS5 COPS6 COPS7A COPS7B COPS8 COPS8-DT COPS9 COPZ1 COPZ2 COQ10A COQ10B COQ2 COQ3 COQ4 COQ5 COQ6 COQ7 COQ7-DT COQ8A
COQ8B COQ9 CORIN CORO1A CORO1B CORO1C CORO2A CORO2B CORO6 CORO7 CORO7-PAM16 COSMOC COTL1 COX10 COX10-DT COX11 COX14 COX15 COX16 COX17 COX18 COX19 COX20 COX4I1 COX5A

Factor: NR3C1 (nuclear receptor subfamily 3 group C member 1)
